Organism: Danio rerio
Source: Alliance of Genome Resources disease annotations
Evidence codes: IEA electronic annotation

Associated genes (2):
- bicc1a (BicC family RNA binding protein 1a): implicated via orthology, IEA based on BICC1 (Hsa)
- bicc1b (BicC family RNA binding protein 1b): implicated via orthology, IEA based on BICC1 (Hsa)

Disease: cystic renal dysplasia
A cystic kidney disease characterized by nonsyndromic diffuse cystic dysplasia of the kidneys that has material basis in heterozygous mutation in the BICC1 gene on chromosome 10q21.1. The same mutation maybe found in unaffected parents suggesting incomplete penetrance of the disorder or that additional environmental factors are required for development of the disorder.
Identifier: DOID:0111682
Synonyms: BICC1-RELATED CONDITION; CYSRD; diffuse cystic renal dysplasia; susceptibility to cystic renal dysplasia
Parent terms: is a autosomal dominant disease; is a cystic kidney disease
